MP_ABNORMAL_ADIPOSE_TISSUE_DEVELOPMENT
Mus musculus, MSigDB 2026.2.Mm, Mammalian Phenotype Ontology

anomaly in the process of the formation of the connective tissue composed of fat cells enmeshed in areolar tissue

Exact source: MP:0011167

Members (21):
Adig, Ap1s2, Asap1, Bscl2, Carm1, Cspg4, Lpin3, Mad2l1bp, Mocos, Ninj2, Pcna, Phf2, Prkg1, Rapgef3, Retsat, Rplp1, Sh3pxd2b, Tchp, Tle3, Zfp217, Zfp467
